MZF1-AS1
Homo sapiens, Enrichr library lncHUB lncRNA Co-Expression

Set type: genes whose expression correlates most with the named gene across public RNA-seq samples
Resource: https://amp.pharm.mssm.edu/lnchub/

Genes (100):
NPIPB6 ZNF70 GOLGA8K UVSSA ZNF8 TSSK4 NPIPB9 ANKMY1 SPPL2B PPP1R3E TRIM66 ZNF324B TEX52 RBM5 WDR73 D2HGDH VN1R1 GOLGA8Q ARL17A KMT2D CLASRP SEC31B CATSPER2 RGL4 GOLGA8T
NPIPB2 EBLN2 SLC35E2A C2orf92 FAM229A MSH5 L3MBTL1 GOLGA8H MAU2 ASB16 SREK1 ZNF446 GOLGA8R RNPC3 TUBGCP6 APBB3 ACCS NOXRED1 TRMT10B SPDYE6 LENG8 LRRC37A2 NPIPB4 TTLL3 TSSK3
ZNF789 MZF1 LRRC37A HEMK1 DNHD1 NPIPB8 ZSCAN22 CLK3 HNRNPH1 ZNF169 TRIM73 POLG2 WDR27 CCDC200 ZNF497 SPDYE21 SUGP2 RSRP1 RBM33 NKTR SNRNP70 ZNF785 SRRM2 AGAP4 DENND4B
ARL17B ZNF276 ZNF852 MYO15B DDX17 CLHC1 AGAP6 ZNF814 FAM186B NPIPB3 DNAH1 DIP2A PNISR ZNF445 NXF1 NUTM2G NPIPA1 NPIPB13 NPIPB5 AGAP5 OGT ATG16L2 RSKR ACIN1 ZNF324
